Compound: Phosmet
Species: Homo sapiens
Database: DSigDB
Evidence: ChEMBL activity

Targets (3):
- EHMT2 (euchromatic histone lysine methyltransferase 2): Potency 15848.9 nM
- HPGD (15-hydroxyprostaglandin dehydrogenase): Potency 19952.6 nM
- MAPT (microtubule associated protein tau): Potency 35481.3 nM
